# positive regulation of metaphase/anaphase transition of meiosis I

Organism: Rattus norvegicus
Source: Gene Ontology annotations
Aspect: biological process
Evidence codes: ISO sequence orthology

Any process that activates or increases the frequency, rate or extent of metaphase/anaphase transition of meiosis I.

Genes annotated directly (1):
- Mapk15 (mitogen-activated protein kinase 15): involved in, ISO

Identifier: GO:1905188
Synonyms: positive regulation of meiosis I metaphase/anaphase transition
Parent terms: is a positive regulation of metaphase/anaphase transition of meiotic cell cycle; is a regulation of metaphase/anaphase transition of meiosis I
Regulates: positively regulates metaphase/anaphase transition of meiosis I
